# anaphase-promoting complex binding

Organism: Candida albicans SC5314
Source: Gene Ontology annotations
Aspect: molecular function
Evidence codes: IBA biological aspect of ancestor; IEA electronic annotation

Binding to an anaphase-promoting complex. A ubiquitin ligase complex that degrades mitotic cyclins and anaphase inhibitory protein, thereby triggering sister chromatid separation and exit from mitosis.

Genes annotated directly (5):
- CAALFM_C304870WA (uncharacterized protein): enables, IEA; IBA
- CDC20 (ubiquitin-protein transferase activating protein): enables, IBA
- CDH1 (Cdh1p): enables, IEA; IBA
- MAD2 (spindle checkpoint protein): enables, IEA
- GIN1 (chromatin-modulating protein): enables, IBA

Identifier: GO:0010997
Synonyms: APC binding
Parent terms: is a protein-containing complex binding
